# mianserin

Organism: Homo sapiens
Source: DSigDB
Evidence: ChEMBL activity

Targets (3):
- HTR3A (5-hydroxytryptamine receptor 3A)
- DRD1 (dopamine receptor D1): Potency 2818.4 nM
- HTR4 (5-hydroxytryptamine receptor 4)
